Peritubular myoid cell, Testis
Homo sapiens, CellMarker 2.0

Cell Ontology: CL:0002481
Papers: Cryopreservation of testicular tissue before long-term testicular cell culture does not alter in vitro cell dynamics. Fertility and sterility 2015 (PMID 26260199) | The Neonatal and Adult Human Testis Defined at the Single-Cell Level. Cell reports 2019 (PMID 30726734)
Tissue: Testis
Condition: normal

Marker genes (3):
- AEBP1 (AE binding protein 1): experiment (PMID 30726734)
- PTCH1 (patched 1): experiment (PMID 30726734)
- ACTA2 (actin alpha 2, smooth muscle): experiment (PMID 26260199)
